GO term: protein binding (part 2 of 22)
Species: Mus musculus
Database: Gene Ontology annotations
Description: Binding to a protein.
Identifier: GO:0005515
Synonyms: protein amino acid binding
Parent terms: is a binding
Child terms with annotated genes: SNARE binding (113); opsonin binding (22); complement binding (26); farnesylated protein binding (1); G-protein alpha-subunit binding (43); fibronectin binding (40); p53 binding (76); opsin binding (5); dystroglycan binding (14); signaling receptor binding (1476); calmodulin binding (125); lamin binding (18); profilin binding (12); beta-catenin binding (115); cytoskeletal protein binding (1001); transcription factor binding (654); Wnt-protein binding (30); growth factor binding (144); enzyme binding (2388); protein domain specific binding (804); cytokine binding (146); clathrin binding (51); cyclin binding (35); hemoglobin binding (10); GTP-dependent protein binding (27); beta-2-microglobulin binding (26); kininogen binding (4); heat shock protein binding (155); translation initiation factor binding (38); G-protein beta-subunit binding (26); G-protein gamma-subunit binding (3); haptoglobin binding (4); ubiquitin-like protein binding (115); copper-dependent protein binding (3); GTPase activating protein binding (21); apolipoprotein binding (18); very-low-density lipoprotein particle binding (5); inhibin binding (5); nodal binding (5); co-receptor binding (12); histone binding (163); identical protein binding (2563); X11-like protein binding (1); ATP-dependent protein binding (12); laminin binding (32); proteoglycan binding (53); angiostatin binding (4); phosphatidylinositol 3-kinase binding (43); insulin binding (5); insulin receptor substrate binding (15); transmembrane transporter binding (179); S100 protein binding (14); bone sialoprotein binding (1); alpha-catenin binding (12); gamma-catenin binding (14); dynein light chain binding (12); dynein heavy chain binding (15); dynein intermediate chain binding (40); TRAIL binding (3); SMAD binding (87)
Aspect: molecular function
Further genes annotated only to more specific terms: 3836
Evidence codes: IDA direct assay; IGI genetic interaction; IMP mutant phenotype; IPI physical interaction; ISS sequence or structural similarity

Genes annotated directly, continued:
- Araf: enables, IPI with PR:P08556 (has input PR:P08556) PMID:9488663
- Arap3: enables, IPI with UniProtKB:P07948 PMID:15546919; IPI with UniProtKB:P12931 PMID:15546919
- Arb2a: enables, IPI with Ago2 PMID:29311329
- Arc: enables, IPI with Dlg4 (occurs in postsynaptic density) PMID:19455133; IPI with Psen1 PMID:22036569; IPI with Camk2b PMID:22579289; IPI with Dlg4 (occurs in postsynaptic density) PMID:23424281; 1 more
- Arel1: enables, IPI with Septin4, Diablo, Htra2 PMID:23479728; IPI with Socs2 PMID:31578312
- Arf1: enables, IPI with UniProtKB:Q9UJY5 PMID:12679809; IPI with UniProtKB:Q5T5U3 PMID:17347647
- Arf4: enables, IPI with Lrp2 PMID:20048263; IPI with Cadps2 PMID:22111578; IPI with Pkhd1 (has input Pkhd1) PMID:24586199
- Arf5: enables, IPI with Cadps2 PMID:22111578
- Arf6: enables, IPI with Spag9 PMID:20493856; IPI with Mapk8ip3 PMID:20493856; IPI with UniProtKB:O60271 PMID:22522702; IPI with UniProtKB:Q02241 PMID:22522702; 5 more
- Arfgap1: enables, IPI with Lrrk2 (occurs in synaptic vesicle lumen; occurs in mitochondrial membrane; occurs in cytosol; occurs in synaptic membrane) PMID:22363216; IPI with Lrrk2 (occurs in brain; has input Lrrk2) PMID:22423108
- Arfip2: enables, IPI with Syp (has input Syp) PMID:18706977
- Arhgap1: enables, IPI with Ndel1 (has input Ndel1) PMID:18331715
- Arhgap10: enables, IPI with Ptk2b (has input Ptk2b) PMID:11238453; IPI with UniProtKB:Q29502-PRO_0000304927 PMID:15471851; IPI with UniProtKB:Q29502-PRO_0000304927 (occurs in perinuclear region of cytoplasm) PMID:15471851
- Arhgap17 (Rho GTPase activating protein 17): enables, IPI with Wdr4 PMID:36681682
- Arhgap26: enables, IPI with Myo16 PMID:21946561; IPI with Nyap1 PMID:21946561; IPI with UniProtKB:Q8BM65 PMID:21946561
- Arhgap27: enables, IPI with Cd2ap PMID:17606992; IPI with Nphs1 PMID:22203040
- Arhgap29: enables, IPI with Rasip1 PMID:21396893
- Arhgap31 (Rho GTPase activating protein 31): enables, IPI with Itsn1 (has input Itsn1) PMID:11744688; IPI with Rac3 (has input Rac3) PMID:16525025; IPI with Itsn1 PMID:21349274; IPI with UniProtKB:Q7L0Q8 PMID:21565175
- Arhgap32: enables, IPI with Gphn PMID:27609886
- Arhgap33: enables, IPI with Cdc42 (has input Cdc42) PMID:12773384
- Arhgdia: enables, IPI with Rac3 PMID:15102471; IPI with Plxnb3 PMID:20696765; IPI with Frmd7 (has input Frmd7) PMID:23967341
- Arhgdig: enables, IPI with Rhob (has input Rhob) PMID:8939998; IPI with Rhog (has input Rhog) PMID:8939998
- Arhgef1: enables, IPI with Vcl PMID:15102471; IPI with Ccpg1 (has input Ccpg1) PMID:17000758
- Arhgef12: enables, IPI with Plxnb1 PMID:12123608; IPI with Plxnb1 PMID:22019888
- Arhgef15 (Rho guanine nucleotide exchange factor 15): enables, IPI with Ephb2 PMID:21029865
- Arhgef2: enables, IPI with Ppp1r9a (has input Ppp1r9a) PMID:15996550; IPI with Ppp1r9b (has input Ppp1r9b) PMID:15996550; IPI with Asap1 (occurs in fibroblast; has input Asap1) PMID:21352810; IPI with Capn6 PMID:21406564; 2 more
- Arhgef25: enables, IPI with Popdc1 PMID:18541910
- Arhgef28: enables, IPI with Nefl (occurs in spinal cord; has input Nefl) PMID:16236762; IPI with Ikbkg (has input Ikbkg) PMID:23892723; IPI with Map3k7 (has input Map3k7) PMID:23892723; IPI with Peli3 (has input Peli3) PMID:23892723
- Arhgef5: enables, IPI with Src (has input Src) PMID:21525037
- Arhgef6: enables, IPI with UniProtKB:Q9HBI1 PMID:18325335
- Arhgef7: enables, IPI with Git1 (has input Git1) PMID:10428811; IPI with Git2 PMID:15102471; IPI with Git1 PMID:16959763; IPI with UniProtKB:Q9HBI1 PMID:18325335; 9 more
- Arid1a: enables, IPI with UniProtKB:O35845 PMID:11988099; IPI with Smarce1 (occurs in embryo; has input Smarce1) PMID:16287714; IPI with Smarcc1 (occurs in embryo; has input Smarcc1) PMID:16287714; IPI with Smarca4 (occurs in embryo; has input Smarca4) PMID:16287714; 6 more
- Arid1b: enables, IPI with Smarca4 (occurs in nucleus) PMID:23540691; IPI with Smarca4 (occurs in nucleus) PMID:23698369; IPI with Fgf13 PMID:34010636
- Arid3a: enables, IPI with Btk (has input Btk) PMID:15456761; IPI with Arid3c (has input Arid3c) PMID:21955986
- Arid3c: enables, IPI with Arid3a (has input Arid3a) PMID:21955986
- Arid4b: enables, IPI with UniProtKB:P29374 (has input UniProtKB:P29374) PMID:17043311; IPI with Stra8 PMID:22674187
- Arid5a: enables, IPI with UniProtKB:P48436 (occurs in nucleus) PMID:21346191
- Arih2: enables, IPI with Nfkbib (occurs in nucleus) PMID:23179078
- Ark2c: enables, IPI with UniProtKB:Q15797 PMID:23610558; IPI with UniProtKB:Q99717 PMID:23610558
- Arl13b (ADP-ribosylation factor-like 13B): enables, IPI with UniProtKB:Q96KP1 PMID:26582389; IPI with Exoc2 PMID:26582389
- Arl2: enables, IPI with Arl2bp PMID:11809823; IPI with UniProtKB:O43924 PMID:11980706; IPI with Pde6d PMID:15979089; IPI with UniProtKB:Q13432 PMID:22960633; 1 more
- Arl2bp: enables, IPI with Slc25a4 PMID:11809823; IPI with Arl2 PMID:11809823; IPI with Stat3 PMID:18234692; IPI with Stat4 PMID:18234692; 1 more
- Arl3 (ADP-ribosylation factor-like 3): enables, IPI with Pde6d PMID:10518933; IPI with Pde6d PMID:15979089; IPI with UniProtKB:O75695 PMID:16472755; IPI with UniProtKB:O75695 PMID:18376416; 6 more
- Arl6: enables, IPI with Atl2 (has input Atl2) PMID:10508919; IPI with Arl6ip6 (has input Arl6ip6) PMID:10508919; IPI with Arl6ip5 (has input Arl6ip5) PMID:10508919; IPI with Arl6ip1 (has input Arl6ip1) PMID:10508919; 1 more
- Arl6ip1: enables, IPI with Arl6 (has input Arl6) PMID:10508919; IPI with Arl6ip5 PMID:18684713
- Arl6ip4: enables, IPI with Arl6 (has input Arl6) PMID:10508919
- Arl6ip5: enables, IPI with Arl6 (has input Arl6) PMID:10508919; IPI with Fam241b (has input Fam241b) PMID:11591653; IPI with Reep6 (has input Reep6) PMID:11591653; IPI with Slc1a1 PMID:18684713; 2 more
- Arl6ip6: enables, IPI with Arl6 (has input Arl6) PMID:10508919; IPI with Ccdc159 PMID:38236177
- Arln: enables, IPI with Atp2a2 PMID:27923914
- Armc12 (armadillo repeat containing 12): enables, IPI with Vdac2 PMID:33536340; IPI with Vdac3 PMID:33536340; IPI with Immt PMID:33536340; IPI with UniProtKB:Q8TC07 PMID:33536340; 2 more
- Armc3 (armadillo repeat containing 3): enables, IPI with Becn1 PMID:34428398; IPI with Pik3c3 PMID:34428398; IPI with Atg14 PMID:34428398; IPI with Pik3r4 PMID:34428398; 1 more
- Armc5: enables, IPI with Srebf1 PMID:39491648
- Armcx3: enables, IPI with Sox10 (has input Sox10) PMID:19304657
- Armh3: enables, IPI with Sting1 (occurs in Golgi apparatus) PMID:36921576
- Armh4: enables, IPI with Rictor PMID:25418727
- Arnt: enables, IPI with Hif1a PMID:10873592; IPI with Sim2 (has input Sim2) PMID:11782478; IPI with Sim1 PMID:20211142; IPI with Hif1a (occurs in islets of Langerhans; has input Hif1a) PMID:20440072; 18 more
- Arnt2 (aryl hydrocarbon receptor nuclear translocator 2): enables, IPI with Sim1 (has input Sim1) PMID:27782878; IPI with Npas4 (has input Npas4) PMID:27782878; IPI with Sim1, Npas4 PMID:27782878
- Arpc1a: enables, IPI with Plekho1 (has input Plekho1) PMID:22553210
- Arpc2: enables, IPI with Coro1a (has input Coro1a) PMID:18836449; IPI with Coro1b (has input Coro1b) PMID:18836449; IPI with Plekho1 (has input Plekho1) PMID:22553210
- Arpc3: enables, IPI with Spag6l (has input Spag6l) PMID:31146259
- Arr3: enables, IPI with Tmem237 (has input Tmem237) PMID:20375344
- Arrb1: enables, IPI with Yes1 (has input Yes1) PMID:11546805; IPI with Ednra (has input Ednra) PMID:11546805; IPI with Hax1 PMID:15102471; IPI with Dnajb6 PMID:15102471; 3 more
- Arrb2: enables, IPI with Card10 PMID:18952848; IPI with Ffar4 (occurs in plasma membrane) PMID:20813258
- Artn: enables, IPI with Gfra3 (has input Gfra3) PMID:15204970
- Arvcf: enables, IPI with Cdh1 (has input Cdh1) PMID:11058098; IPI with Cdh15 (has input Cdh15) PMID:11058098; IPI with Cdh2 (has input Cdh2) PMID:11719554
- Asah2: enables, IPI with Cav1 PMID:12921776
- Asap1: enables, IPI with Ptk2b (occurs in fibroblast) PMID:12771146; IPI with Arhgef2 (occurs in fibroblast; has input Arhgef2) PMID:21352810; IPI with Cttn (occurs in fibroblast; has input Cttn) PMID:17893324; IPI with UniProtKB:P00523 PMID:9819391; 1 more
- Asap2: enables, IPI with Crkl (occurs in brain) PMID:25982384
- Asb15: enables, IPI with Tox3 PMID:20211142
- Asb17: enables, IPI with Espn PMID:35070814
- Asb2: enables, IPI with Des PMID:26343497
- Asb9: enables, IPI with Ckb (occurs in testis; has input Ckb) PMID:17148442
- Ascl1: enables, IPI with PR:Q61037 (has input Tsc2) PMID:12200424; IPI with Prdm13 (occurs in neural tube; has input Prdm13) PMID:23639443
- Ascl3: enables, IPI with Tcf3 (has input Tcf3) PMID:11784080
- Ash2l: enables, IPI with Rbbp5 (occurs in nucleus) PMID:17500065; IPI with Rbbp5 (occurs in nucleus) PMID:17825402; IPI with Tfap2d PMID:18495928; IPI with Tbx1 (has input Tbx1) PMID:20463296; 4 more
- Asic1: enables, IPI with Asic2 (has input Asic2) PMID:19571134; IPI with UniProtKB:Q12791 PMID:18287010
- Asic2: enables, IPI with Asic1 (has input Asic1) PMID:19571134; IPI with Dlg4 (has input Dlg4) PMID:19571134
- Asl: enables, IPI with Ass1 PMID:22081021
- Aspa: enables, IPI with UniProtKB:O94832 PMID:22284616
- Asph: enables, IPI with UniProtKB:O14958 PMID:22123818
- Aspn: enables, IPI with Bmp2 PMID:17522060; IPI with UniProtKB:P01137 PMID:17827158; IPI with UniProtKB:P10600 PMID:17827158; IPI with UniProtKB:P61812 PMID:17827158
- Aspscr1: enables, IPI with UniProtKB:P14672 PMID:14562105
- Ass1: enables, IPI with Nos3, Slc7a1, Asl PMID:22081021; IPI with Clock PMID:28985504
- Astl: enables, IPI with Spaca3 PMID:22206759
- Astn1: enables, IPI with Astn2 (has input Astn2) PMID:20573900
- Astn2: enables, IPI with Astn1 (has input Astn1) PMID:20573900
- Asxl1: enables, IPI with UniProtKB:P03372 PMID:16606617; IPI with UniProtKB:P04150 PMID:16606617; IPI with UniProtKB:P10276 PMID:16606617; IPI with Rxra PMID:16606617; 3 more
- Asxl2: enables, IPI with Bap1 PMID:22878500
- Asz1: enables, IPI with Ranbp9 PMID:19730684; IPI with Ddx4 PMID:19730684; IPI with Tdrd1 PMID:19730684; IPI with Piwil1 PMID:19730684
- Atad1 (ATPase family, AAA domain containing 1): enables, IPI with UniProtKB:P23819 PMID:21496646; IPI with Grip1 PMID:21496646
- Atad2: enables, IPI with UniProtKB:P62806 PMID:20581866
- Atad3a: enables, IPI with Dnm1l PMID:30914652
- Atad5: enables, IPI with Rb1 (has input Rb1) PMID:15983387; IPI with Rad9a (has input Rad9a) PMID:15983387
- Ate1: enables, IPI with Liat1 PMID:25369936
- Atf2: enables, IPI with Jdp2 (has input Jdp2) PMID:11231009; IPI with Jun PMID:2138707; IPI with Sqstm1 (part of protein import into nucleus) PMID:32385399; IPI with Ets1 PMID:7774816; 2 more
- Atf4: enables, IPI with Trib3 (has input Trib3) PMID:12749859; IPI with Trib3 PMID:12749859; IPI with Dapk3 PMID:12917339; IPI with Cebpg PMID:1371974; 11 more
- Atf5 (activating transcription factor 5): enables, IPI with Abraxas2 (has input Abraxas2) PMID:22974638; IPI with Ep300, Cebpb PMID:24216764
- Atf6: enables, IPI with Crtc2 PMID:19543265; IPI with UniProtKB:P35441 PMID:22682248; IPI with Thbs4 PMID:22682248
- Atf6b: enables, IPI with Hspa5 PMID:16595634
- Atg10: enables, IPI with Atg5 (has input Atg5) PMID:12482611; IPI with Atg12 (has input Atg12) PMID:12482611; IPI with Atg7 (has input Atg7) PMID:12482611; IPI with UniProtKB:O94817 PMID:12890687; 1 more
- Atg12: enables, IPI with Atg5 PMID:11266458; IPI with Atg7 (has input Atg7) PMID:11890701; IPI with Atg10 (has input Atg10) PMID:12482611; IPI with Atg7 (has input Atg7) PMID:12482611; 7 more
- Atg13: enables, IPI with Ulk1 PMID:19258318; IPI with Rb1cc1 PMID:19258318; IPI with UniProtKB:Q9BSB4 PMID:26030876
- Atg14 (autophagy related 14): enables, IPI with Snapin (has input Snapin) PMID:22797916; IPI with Gja1 PMID:24705551; IPI with Nrbf2 PMID:24849286; IPI with Becn1 (has input Becn1) PMID:27994061; 1 more
- Atg16l1 (autophagy related 16 like 1): enables, IPI with Atg16l1 (has input Atg16l1) PMID:12665549; IPI with Atg5 (has input Atg5) PMID:12665549; IPI with Atg5 (occurs in phagophore assembly site membrane; occurs in membrane) PMID:12665549; IPI with Rab33b PMID:18448665; 12 more
- Atg16l2: enables, IPI with Atg5 PMID:22082872
- Atg2b: enables, IPI with UniProtKB:I6Y946 PMID:29165646; IPI with UniProtKB:O07177 PMID:29165646; IPI with UniProtKB:O07422 PMID:29165646; IPI with UniProtKB:P9WIT1 PMID:29165646
- Atg3: enables, IPI with Atg12 PMID:18321988; IPI with Atg12 PMID:20723759; IPI with Atg12 PMID:25686249
- Atg4b: enables, IPI with Map1lc3a PMID:14530254; IPI with Gbp7 PMID:21551061; IPI with Rnf5 (has input Rnf5) PMID:23093945
- Atg5: enables, IPI with Atg12 PMID:11266458; IPI with Atg10 (has input Atg10) PMID:12482611; IPI with Atg12 PMID:12482611; IPI with Atg16l1 (occurs in phagophore assembly site membrane; occurs in membrane) PMID:12665549; 3 more
- Atg7: enables, IPI with Psma3 (has input Psma3) PMID:11890701; IPI with Map1lc3b (has input Map1lc3b) PMID:11890701; IPI with Atg12 (has input Atg12) PMID:11890701; IPI with Gabarap (has input Gabarap) PMID:11890701; 2 more
- Atl1: enables, IPI with Zfyve27 PMID:24668814; IPI with UniProtKB:Q5T4F4 PMID:24668814
- Atl2: enables, IPI with Arl6 (has input Arl6) PMID:10508919
- Atl3: enables, IPI with UniProtKB:Q60870 PMID:32075961
- Atm: enables, IPI with Eef1e1 PMID:15680327
- Atn1: enables, IPI with Nr2e1 (has input Nr2e1) PMID:16702404
- Atoh1 (atonal bHLH transcription factor 1): enables, IPI with Tcf3 (has input Tcf3) PMID:14757642; IPI with Tcf4 PMID:17878293
- Atp12a: enables, IPI with Cd63 (has input Cd63) PMID:15647390
- Atp1a1: enables, IPI with Slc8a1 (occurs in heart; has input Slc8a1) PMID:15485817; IPI with UniProtKB:O35157 PMID:16292983; IPI with Itpr1 PMID:16292983; IPI with Ank2 PMID:16292983
- Atp1a2: enables, IPI with Slc8a1 (occurs in heart; has input Slc8a1) PMID:15485817; IPI with UniProtKB:O35157 PMID:16292983; IPI with Itpr1 PMID:16292983; IPI with Ank2 PMID:16292983
- Atp1b1: enables, IPI with Pxk PMID:16135750; IPI with Nkain1 (has input Nkain1) PMID:17606467; IPI with Csnk1e PMID:18096156; IPI with Ngb (has input Ngb) PMID:22079573
- Atp1b3: enables, IPI with Pxk PMID:16135750; IPI with Ngb (has input Ngb) PMID:22079573
- Atp1b4 (ATPase Na+/K+ transporting, beta 4 polypeptide): enables, IPI with Snw1 PMID:17592128
- Atp2a1: enables, IPI with Mrln (has input Mrln) PMID:25640239; IPI with Strit1 PMID:26816378; IPI with Strit1 PMID:30299255; IPI with Pln PMID:30299255
- Atp2a2: enables, IPI with Pln (occurs in heart; has input Pln) PMID:15201433; IPI with Atp2b1 (has input Atp2b1) PMID:16352659; IPI with UniProtKB:B9EIW1 (occurs in cardiac muscle cell) PMID:17526652; IPI with Pdia3 (has input Pdia3) PMID:23395171; 9 more
- Atp2a3: enables, IPI with Mrln (has input Mrln) PMID:25640239
- Atp2b1: enables, IPI with Atp2a2 (has input Atp2a2) PMID:16352659; IPI with Itpr3 (has input Itpr3) PMID:16352659; IPI with Epb41 PMID:23460639; IPI with Nptn PMID:28827723
- Atp2b4: enables, IPI with Nptn PMID:28827723
- Atp2c2 (ATPase, Ca++ transporting, type 2C, member 2): enables, IPI with Orai1 (occurs in mammary gland; has input Orai1) PMID:23840669
- Atp4a: enables, IPI with UniProtKB:P18597 PMID:7762614
- Atp5f1a: enables, IPI with Cln5 PMID:19941651; IPI with Ypel4 (has input Ypel4) PMID:34354145
- Atp5f1b: enables, IPI with Cln5 PMID:19941651
- Atp5f1c: enables, IPI with Flvcr2 PMID:32973183
- Atp5if1: enables, IPI with Ier3 (has input Ier3) PMID:19096392
- Atp5pd: enables, IPI with Flvcr2 PMID:32973183
- Atp6v0a1: enables, IPI with Psen1 PMID:20541250
- Atp6v0a2: enables, IPI with Cyth2 PMID:16415858
- Atp6v0c (ATPase, H+ transporting, lysosomal V0 subunit C): enables, IPI with Atp6v1g1 (has input Atp6v1g1) PMID:12133826; IPI with Atp6v1g2 (has input Atp6v1g2) PMID:12133826
- Atp6v0d1: enables, IPI with Pip4p1 PMID:29644770
- Atp6v1b1 (ATPase, H+ transporting, lysosomal V1 subunit B1): enables, IPI with UniProtKB:A2ACG1 PMID:34811399; IPI with Tbc1d24 PMID:34811399; IPI with Oxr1 PMID:34811399; IPI with Ncoa7 PMID:34811399; 1 more
- Atp6v1b2: enables, IPI with Meak7 PMID:34811399
- Atp6v1e1: enables, IPI with Rabl2 (occurs in testis; has input Rabl2) PMID:23055941
- Atp6v1g1: enables, IPI with Atp6v0c (has input Atp6v0c) PMID:12133826
- Atp6v1g2 (ATPase, H+ transporting, lysosomal V1 subunit G2): enables, IPI with Atp6v0c (has input Atp6v0c) PMID:12133826
- Atp7a: enables, IPI with Sod3 (has input Sod3) PMID:16371425; IPI with Tyrp1 PMID:18650808
- Atp8a1: enables, IPI with Cdc50a (has input Cdc50a) PMID:23269685; IPI with Cdc50a PMID:30086173
- Atp8b2: enables, IPI with Dnajc2 (has input Dnajc2) PMID:7559602
- Atpaf1: enables, IPI with S100a1 (has input calcium ion) PMID:17438143
- Atr: enables, IPI with Eef1e1 PMID:15680327; IPI with Atrip PMID:20801936
- Atraid: enables, IPI with Slc37a3 PMID:29745899
- Atrip: enables, IPI with UniProtKB:Q9JKK8 PMID:20801936
- Atrn: enables, IPI with a (has input a) PMID:11137996
- Atrnl1: enables, IPI with Mc4r (has input Mc4r) PMID:14531729
- Atrx: enables, IPI with Daxx (has input Daxx) PMID:15252119; IPI with Mecp2 (has input Mecp2) PMID:17296936; IPI with Mecp2 (occurs in nucleus) PMID:17296936; IPI with Smc1a PMID:20159591; 8 more
- Atxn1: enables, IPI with Rora (occurs in nucleus) PMID:17110330; IPI with Kat5 PMID:17110330; IPI with Rbm17 (has input Rbm17) PMID:18337722; IPI with Cic (has input Cic) PMID:18337722; 4 more
- Atxn10: enables, IPI with Iqcb1 PMID:21565611
- Atxn1l: enables, IPI with Cic (occurs in cerebellum; has input Cic) PMID:20628574; IPI with Cic PMID:28288114
- Atxn3 (ataxin 3): enables, IPI with Vcp (occurs in brain; has input Vcp) PMID:16525503
- Atxn7: enables, IPI with Crx (has input Crx) PMID:14613968; IPI with UniProtKB:Q80YV3 PMID:16494529; IPI with UniProtKB:Q80YV3 PMID:20508642
- Aurka: enables, IPI with Chfr PMID:15793587; IPI with Tpx2 (has input Tpx2) PMID:19668197; IPI with Prkcz (has input Prkcz) PMID:19668197
- Aurkb: enables, IPI with Ube2d3 PMID:24034696; IPI with Usp16 PMID:24034696
- Auts2: enables, IPI with Rnf2 (occurs in brain venous system; has input Rnf2) PMID:25519132; IPI with Nono (occurs in nucleus) PMID:34013328; IPI with Ep300 (occurs in nucleus) PMID:34637754; IPI with Nfe2l1 (occurs in nucleus) PMID:34637754; 1 more
- Avil: enables, IPI with Scarf1 (has input Scarf1) PMID:15247299; IPI with Scarf1 PMID:15247299
- Axin1: enables, IDA PMID:10318824; IPI with UniProtKB:Q9PTP2 PMID:10688669; IPI with Dvl1 (has input Dvl1) PMID:11113207; IPI with UniProtKB:O75197 (part of Wnt signaling pathway) PMID:11336703; 36 more
- Axin2: enables, IPI with UniProtKB:Q9BV73 PMID:20300119; IPI with UniProtKB:Q12834 PMID:22322943; IPI with UniProtKB:Q8N944 PMID:24251807; IPI with UniProtKB:Q15583 (occurs in nucleus) PMID:25873176; 3 more
- Axl: enables, IPI with Tyro3 (has input Tyro3) PMID:18787040
- Azi2: enables, IPI with UniProtKB:O75113 PMID:21903422; IPI with UniProtKB:O96018 PMID:21903422; IPI with UniProtKB:P40222 PMID:21903422; IPI with UniProtKB:Q13114 PMID:21903422; 4 more
- Azin2 (antizyme inhibitor 2): enables, IPI with Oaz2 (has input Oaz2) PMID:16916800; IPI with Oaz1 (has input Oaz1) PMID:16916800; IPI with Oaz3 (has input Oaz3) PMID:16916800; IPI with Oaz3 PMID:16916800; 2 more
- B2m: enables, IPI with PR:P14427 (has input PR:P14427) PMID:14735325; IPI with Mill2 (has input Mill2) PMID:16920948; IPI with Mill1 (has input Mill1) PMID:16920948
- B4galt1: enables, IPI with Zp3 (has input Zp3) PMID:8089187; IPI with Zp3 (has input Zp3) PMID:9374408
- B9d1: enables, IPI with Mks1 PMID:21565611; IPI with B9d2 PMID:21763481; IPI with B9d2 (occurs in MKS complex) PMID:21763481; IPI with Mks1 (occurs in MKS complex) PMID:21763481; 11 more
- B9d2: enables, IPI with Mks1 PMID:21763481; IPI with Mks1 (occurs in MKS complex) PMID:21763481; IPI with B9d1 PMID:21763481; IPI with B9d1 (occurs in MKS complex) PMID:21763481; 10 more
- Bace1: enables, IPI with UniProtKB:O95415 PMID:15606899; IPI with Nrg1, Nrdc PMID:19935654; IPI with Adam10 PMID:29325091
- Bach1: enables, IPI with Trp53 PMID:19011633; IPI with Mafk PMID:19011633; IPI with Mafk (has input Mafk) PMID:8887638
- Bach2 (BTB and CNC homology, basic leucine zipper transcription factor 2): enables, IPI with Mafk (has input Mafk) PMID:8887638
- Bad (BCL2-associated agonist of cell death): enables, IPI with UniProtKB:P63104 PMID:11697890; IPI with UniProtKB:P63104 PMID:11723239; IPI with Bcl2l2 (has input Bcl2l2) PMID:12115603; IPI with Bcl2l1 (has input Bcl2l1) PMID:12115603; 22 more
- Bag1: enables, IPI with Braf (has input Braf) PMID:16116448; IPI with Akt1 (has input Akt1) PMID:16116448; IPI with Bad (has input Bad) PMID:16116448; IPI with Bcl2 (has input Bcl2) PMID:7834747; 1 more
- Bag3: enables, IPI with Hspa1b (has input Hspa1b) PMID:11527400; IPI with Hspb8 (has input Hspb8) PMID:11591653; IPI with UniProtKB:Q8AZK7 PMID:18457437; IPI with Hspa8 (has input Hspa8) PMID:20060297; 1 more
- Bag4: enables, IPI with Hspa1b (has input Hspa1b) PMID:11527400; IPI with UniProtKB:O15357 PMID:21712384; IPI with UniProtKB:Q92835 PMID:21712384; IPI with UniProtKB:Q9BT40 PMID:21712384
- Bag5 (BCL2-associated athanogene 5): enables, IPI with Lrrk2 (has input Lrrk2) PMID:24510904; IPI with Hspa8 PMID:35044787
- Bag6: enables, IPI with Tnfrsf11a PMID:15102471; IPI with Camk2a PMID:15102471; IPI with Aifm1 PMID:18056262; IPI with Pxt1 (has input Pxt1) PMID:21460186
- Baiap2: enables, IPI with Diaph1 PMID:10814512; IPI with Eps8 PMID:17115031; IPI with Abi3 PMID:18480067; IPI with Eps8 (has input Eps8) PMID:19208628; 10 more
- Bak1: enables, IPI with Bid PMID:10950869; IPI with Vdac2 PMID:12881569; IPI with Bcl2l1 (has input Bcl2l1) PMID:16705087; IPI with Mfn2 PMID:17606912; 5 more
- Bank1: enables, IPI with Stat3 PMID:15102471
- Banp: enables, IPI with Btg3 (has input Btg3) PMID:10940556
- Bap1: enables, IPI with Asxl1 PMID:22878500; IPI with Hcfc1 PMID:22878500; IPI with Asxl2 PMID:22878500; IPI with Ogt PMID:22878500; 2 more
- Barx2: enables, IPI with Srf (has input Srf) PMID:11278942; IPI with Tle1 (has input Tle1) PMID:15728386; IPI with Tbl1x (has input Tbl1x) PMID:15728386
- Basp1: enables, IPI with UniProtKB:P22561 PMID:19050011
- Batf: enables, IPI with Junb PMID:19578362; IPI with Junb PMID:21572431; IPI with Junb PMID:22983707; IPI with Irf4 PMID:22983707; 6 more
- Bax (BCL2-associated X protein): enables, IPI with UniProtKB:Q96BY2 PMID:11060313; IPI with Bcl2 (has input Bcl2) PMID:11226327; IPI with UniProtKB:P31689 (has input Dnaja1) PMID:14752510; IPI with Nol3 PMID:15383280; 12 more
- Baz1a: enables, IPI with Smarca5 (has input Smarca5) PMID:11980720
- Baz1b: enables, IPI with Smarca5 PMID:11980720; IPI with Smarca5 PMID:19092802
- Baz2a: enables, IPI with Ttf1 (has input Ttf1) PMID:11532953; IPI with Hdac1 PMID:12198165; IPI with Sin3a PMID:12198165; IPI with Hdac1 PMID:16085498; 6 more
- Baz2b: enables, IPI with Ehmt1 PMID:32103178
- Bbc3: enables, IPI with UniProtKB:Q07817-1 (occurs in cytosol) PMID:16151013; IPI with Bcl2a1a PMID:18462686; IPI with Mcl1 PMID:18589438
- Bbof1: enables, IPI with Odf2 PMID:37198331; IPI with Mns1 PMID:37198331
- Bbs1 (Bardet-Biedl syndrome 1): enables, IPI with Bbs4 (occurs in membrane) PMID:17574030; IPI with Bbs4 (occurs in membrane) PMID:20080638; IPI with UniProtKB:Q99497 PMID:21097510; IPI with Bbs4 (occurs in membrane) PMID:22139371; 4 more
- Bbs2: enables, IPI with Dzip1 (has input Dzip1) PMID:27979967
- Bbs4: enables, IPI with Bbs1 (occurs in membrane) PMID:17574030; IPI with Bbs1 (occurs in membrane) PMID:20080638; IPI with Bbs1 (occurs in membrane) PMID:22139371; IPI with Bbs1 (occurs in membrane) PMID:22500027; 5 more
- Bbs5: enables, IPI with Dzip1 (has input Dzip1) PMID:27979967
- Bbs9: enables, IPI with Lztfl1 (has input Lztfl1) PMID:22072986; IPI with Dzip1 (has input Dzip1) PMID:27979967
- BC004004: enables, IPI with Atg5 PMID:35820707
- Bcap31: enables, IPI with Tapbp (has input Tapbp) PMID:15187134
- Bcar1: enables, IPI with Nphp1 PMID:10739664; IPI with UniProtKB:P18031 PMID:12023880; IPI with Srcin1 PMID:14657239; IPI with UniProtKB:P18031 PMID:16644720; 3 more
- Bcar3: enables, IPI with UniProtKB:Q14511 PMID:19103205
- Bcl10: enables, IPI with UniProtKB:Q66677 PMID:10187771; IPI with UniProtKB:Q66677 (occurs in host cell plasma membrane) PMID:10187771; IPI with UniProtKB:Q66677 PMID:11238466; IPI with UniProtKB:Q66677 (occurs in host cell plasma membrane) PMID:11238466; 4 more
- Bcl11a: enables, IPI with Pias3 PMID:18681895
- Bcl11b: enables, IPI with Ep300 (has input Ep300) PMID:16809611; IPI with PR:P42859 (has input PR:P42859) PMID:18595722
- Bcl2: enables, IPI with Bax (has input Bax) PMID:10582606; IPI with Bax (has input Bax) PMID:11226327; IPI with Bmf (has input Bmf) PMID:11546872; IPI with PR:Q9JME4 (has input PR:Q9JME4) PMID:12082633; 17 more
- Bcl2a1a: enables, IPI with Ing4 PMID:11888890; IPI with UniProtKB:O43521 PMID:15694340; IPI with UniProtKB:P55957 PMID:15694340; IPI with UniProtKB:O43521 PMID:17289999; 5 more
- Bcl2l1: enables, IPI with Ppp1ca (has input Ppp1ca) PMID:12115603; IPI with Bad (has input Bad) PMID:12115603; IPI with UniProtKB:P59637 PMID:16048439; IPI with Trp53 (has input Trp53) PMID:16151013; 13 more
- Bcl2l10: enables, IPI with UniProtKB:P19804 PMID:17532299; IPI with Tpx2 PMID:27753540
- Bcl2l11: enables, IPI with Dynll1 (has input Dynll1) PMID:14561217; IPI with Dynll1 (has input Dynll1) PMID:15136728; IPI with Mcl1 PMID:15694340; IPI with Mcl1 PMID:16543145; 15 more
- Bcl2l14: enables, IPI with Fau PMID:23298187
- Bcl2l2: enables, IPI with Bmf (has input Bmf) PMID:11546872; IPI with Ppp1ca (has input Ppp1ca) PMID:12115603; IPI with Bad (has input Bad) PMID:12115603; IPI with Bcl2l11 (has input Bcl2l11) PMID:16645638; 1 more
- Bcl3: enables, IPI with UniProtKB:Q86UW6 PMID:12730195; IPI with Cyld (occurs in perinuclear region of cytoplasm) PMID:16713561; IPI with Cyld (occurs in perinuclear region of cytoplasm) PMID:19893491
- Bcl6: enables, IPI with Cdkn2a (has input Cdkn2a) PMID:15567177; IPI with Fbxo11 PMID:22113614; IPI with Tbx21 PMID:22406686; IPI with Sirt1 (occurs in cerebral cortex; has input Sirt1) PMID:23160044; 4 more
- Bcl6b: enables, IPI with Bcl6 (has input Bcl6) PMID:9632807
- Bcl9l: enables, IPI with UniProtKB:P35222 PMID:17052462; IPI with UniProtKB:P35222 PMID:25678599; IPI with UniProtKB:Q9NZC7 (occurs in nucleus) PMID:25678599
- Bclaf1: enables, IPI with Ntrk2 (has input Ntrk2) PMID:11591653
- Bcor: enables, IPI with UniProtKB:Q96A23 PMID:12522145; IPI with Irf8 (has input Irf8) PMID:25331958; IPI with Bcl6 PMID:25490446; IPI with Mllt3 (has input Mllt3) PMID:12776190
- Bcr: enables, IPI with Ccpg1 (has input Ccpg1) PMID:17000758; IPI with Sh2d5 PMID:25331951
- Bdnf: enables, IPI with Ngfr (has input Ngfr) PMID:11684666; IPI with Fstl4 (has input Fstl4) PMID:24573299
- Bean1: enables, IPI with Nedd4 (has input Nedd4) PMID:11042109; IPI with Nedd4 PMID:11042109
- Becn1: enables, IPI with Gopc (has input Gopc) PMID:12372286; IPI with Gopc PMID:12372286; IPI with Ambra1 (has input Ambra1) PMID:17589504; IPI with Sh3glb1 (has input Sh3glb1) PMID:17891140; 15 more
- Becn2: enables, IPI with Gprasp1 (has input Gprasp1) PMID:23954414
- Bex1: enables, IPI with UniProtKB:P08523 PMID:12911636
- Bex2: enables, IPI with UniProtKB:P08523 PMID:12911636
- Bfsp1: enables, IPI with Ppl (occurs in lens fiber; has input Ppl) PMID:19029034
- Bfsp2: enables, IPI with Lgsn (has input Lgsn) PMID:18178558; IPI with Ppl (occurs in lens fiber; has input Ppl) PMID:19029034
- Bhlhe22: enables, IPI with Prdm8 (has input Prdm8) PMID:22284184
- Bhlhe40: enables, IPI with Bhlhe40 (has input Bhlhe40) PMID:12297495; IPI with Myod1 (has input Myod1) PMID:17487425
- Bhlhe41: enables, IPI with Bmal1 PMID:12397359; IPI with Myod1 (has input Myod1) PMID:17487425; IPI with Cebpb PMID:19029947; IPI with UniProtKB:P25789 PMID:22801492; 3 more
- Bicc1: enables, IPI with Anks3 PMID:25671767; IPI with Anks6 (has input Anks6) PMID:29395339; IPI with Cnot1, Cnot3 PMID:34210974
- Bicd1: enables, IPI with Ptpn23 (occurs in perinuclear region of cytoplasm) PMID:32079660
- Bicd2: enables, IPI with Dctn2 (has input Dctn2) PMID:11483508; IPI with UniProtKB:Q96A23 PMID:12522145; IPI with Rab6a PMID:20360680; IPI with UniProtKB:P20340 PMID:20386726; 8 more
- Bicdl1: enables, IPI with UniProtKB:O43896 PMID:20360680; IPI with Rab6a PMID:20360680; IPI with Rab6b PMID:20360680
- Bid (BH3 interacting domain death agonist): enables, IPI with Bak1 PMID:10950869; IPI with UniProtKB:Q16611 PMID:10950869; IPI with UniProtKB:Q8IVG9 PMID:15661737; IPI with Bcl2a1a PMID:18462686; 6 more
- Bik (BCL2-interacting killer): enables, IPI with Bcl2 (has input Bcl2) PMID:9525867; IPI with Bcl2l1 (has input Bcl2l1) PMID:9525867
- Bin1: enables, IPI with Mapt PMID:23399914; IPI with Mtm1 (occurs in I band) PMID:23917616; IPI with Ehbp1l1 PMID:26833786; IPI with Ehbp1l1 PMID:37042948; 1 more
- Birc2: enables, IPI with Gas1 (has input Gas1) PMID:11906213
- Birc3: enables, IPI with Traf2 PMID:15102471
- Birc5 (baculoviral IAP repeat-containing 5): enables, IPI with Cdca8 (has input Cdca8) PMID:17881355; IPI with Fbxl7 PMID:25778398
- Birc6: enables, IPI with UniProtKB:Q9H4P4 PMID:15314180
- Blk: enables, IPI with Ctr9 (has input Ctr9) PMID:8636124
- Blm: enables, IPI with Chek1 (has input Chek1) PMID:15364958; IPI with Trp53bp1 (has input Trp53bp1) PMID:15364958; IPI with Trim25 PMID:29125140; IPI with Ooep PMID:29125140; 1 more
- Blnk: enables, IPI with Cmtm3 (occurs in B cell; has input Cmtm3) PMID:15196959; IPI with Scimp PMID:21930792; IPI with Irf8 (has input Irf8) PMID:25331958; IPI with Scimp PMID:28290451
- Bloc1s1 (biogenesis of lysosomal organelles complex-1, subunit 1): enables, IPI with Bloc1s3 (has input Bloc1s3) PMID:15102850; IPI with Bloc1s2 (has input Bloc1s2) PMID:15102850; IPI with Snapin (has input Snapin) PMID:15102850; IPI with Kxd1 PMID:22554196
- Bloc1s2: enables, IPI with Bloc1s1 (has input Bloc1s1) PMID:15102850; IPI with Bloc1s3 (has input Bloc1s3) PMID:15102850; IPI with Snapin (has input Snapin) PMID:15102850; IPI with Notch1 PMID:27719760
- Bloc1s3: enables, IPI with Bloc1s1 (has input Bloc1s1) PMID:15102850; IPI with Bloc1s2 (has input Bloc1s2) PMID:15102850; IPI with Snapin (has input Snapin) PMID:15102850; IPI with UniProtKB:Q8TDH9 PMID:15265785; 1 more
- Bloc1s4: enables, IPI with Gsr (has input Gsr) PMID:12576321; IPI with Bloc1s6 (has input Bloc1s6) PMID:12576321; IPI with Bloc1s5 PMID:12576321; IPI with Bloc1s6 PMID:12576321
- Bloc1s5: enables, IPI with Bloc1s4 PMID:12576321; IPI with Dtnbp1 PMID:12923531; IPI with UniProtKB:Q9BTU6 PMID:21998198; IPI with UniProtKB:Q9UL45 PMID:21998198
- Bloc1s6 (biogenesis of lysosomal organelles complex-1, subunit 6, pallidin): enables, IPI with Bloc1s4 PMID:12576321; IPI with Dtnbp1 PMID:12923531; IPI with Snap25 PMID:19546860; IPI with UniProtKB:P60880-1 PMID:19546860; 2 more
